Organism: Homo sapiens
Source: SynGO

Annotated genes (13):
- FZD5 (frizzled class receptor 5): PMID 20530549 (cultneuron, confocal, rnai, overexpression, antagonist)
- DVL1 (dishevelled segment polarity protein 1): PMID 16818724 (intacttissue, cultneuron, wffluo, patchclamp, knockout, antibody)
- SDCBP (syndecan binding protein): PMID 19915143 (cultneuron, confocal, rnai, antibody)
- CNTN5 (contactin 5): PMID 24411736 (intacttissue, generic, knockout)
- PPFIA1;PPFIA2;PPFIA3;PPFIA4: PMID 11931739 (intacttissue, em, confocal, patchclamp, knockout)
- PTPRS (protein tyrosine phosphatase receptor type S): PMID 21262467 (intacttissue, cultneuron, confocal, antagonist, antibody); PMID 21262467 (cultneuron, confocal, overexpression, antagonist)
- EFNB2 (ephrin B2): PMID 19915143 (cultneuron, confocal, rnai)
- CLEC3B;CLEC3A: PMID 18434533 (intacttissue, wffluo, knockout, overexpression)
- CADM1 (cell adhesion molecule 1): PMID 12202822 (cultneuron, confocal, generic, optical, overexpression)
- EFNB1 (ephrin B1): PMID 19915143 (cultneuron, confocal, rnai)
- RAPH1 (Ras association (RalGDS/AF-6) and pleckstrin homology domains 1): PMID 23028145 (intacttissue, confocal, knockout)
- PTPRD (protein tyrosine phosphatase receptor type D): PMID 21926414 (cultneuron, nonneuron, confocal, ip, overexpression)
- NRXN1 (neurexin 1): PMID 21410790 (cultneuron, nonneuron, confocal, generic, overexpression); PMID 12796785 (cultneuron, confocal, overexpression, antagonist, antibody)

Synaptic term: presynapse assembly
GO term: GO:0099054
